# TB domain

Organism: Homo sapiens
Source: Harmonizome dataset InterPro Predicted Protein Domain Annotations
Set type: protein domain
Association: protein-protein domain associations by sequence similarity to domain signatures
Measurement: association by computational motif search

Genes (9):
- FST (follistatin)
- FBN2 (fibrillin 2)
- FSTL3 (follistatin like 3)
- LTBP2 (latent transforming growth factor beta binding protein 2)
- FBN1 (fibrillin 1)
- LTBP4 (latent transforming growth factor beta binding protein 4)
- LTBP3 (latent transforming growth factor beta binding protein 3)
- FBN3 (fibrillin 3)
- LTBP1 (latent transforming growth factor beta binding protein 1)

Link: https://www.ebi.ac.uk/interpro/entry/IPR017878
